# intracellular lipid transport (GO:0032365)

Organism: Mus musculus
Source: miEAA, GO Annotations indirect mature

microRNAs (5):
- mmu-miR-1192
- mmu-miR-194-5p
- mmu-miR-495-3p
- mmu-miR-743a-3p
- mmu-miR-743b-3p
